Gene list: Mechlorethamine
Species: Homo sapiens
Database: Harmonizome dataset CTD Gene-Chemical Interactions
Link: http://ctdbase.org/detail.go?type=chem&acc=D008466
Set type: chemical
Association: gene-chemical associations by manual literature curation
Measurement: association by literature curation

Genes (27):
BAK1, BAX, BCL2, CASP2, CASP3, CASP9, CCN2, CCNA2, CCNB1, CDK1, CDK2, CXCR2, ERBB2, GSTA2, GSTA3, LAMC2, MMP9, MPO, MSH2, NFE2L2, NOS2, PTGS2, S100P, SLC22A2, TP53,
TXNRD1, TXNRD2
